# Hydralazine

Organism: Homo sapiens
Source: Enrichr library IDG Drug Targets 2022
Set type: protein targets of a drug or compound
Resource: https://drugcentral.org/

Genes (11):
DNMT3B, RYR2, ALOX15, DNMT1, ACHE, AOX1, MPO, LPO, BCHE, DNMT3A, CACNA1C
